Organism: Homo sapiens
Source: DSigDB
Evidence: approved drug, PubChem bioassay activity

Targets (3):
- ADORA3 (adenosine A3 receptor): IC50 3.219 uM
- ADRA2B (adrenoceptor alpha 2B): IC50 1.737 uM
- DRD3 (dopamine receptor D3): IC50 2.326 uM

Compound: rabeprazole
